PURB (purine rich element binding protein B)
Homo sapiens, ChEA3 tissue library, endocrine glands

Content: genes co-expressed with the factor in samples of this tissue

Co-expressed genes (300):
ZBTB33, LMAN1, SEC24A, BRWD3, FNDC3B, FAT1, RBM12, PTAR1, NOTCH2, ZNF800, ANKRD28, SLC4A7, ATP2B1, UBA6, TNPO1, OSBPL8, RTTN, RLIM, ANKIB1, MID1, NR3C1, MAPK6, FEM1B, USP24, IPO7,
LARP1B, UHRF2, PTBP3, TPBG, SP1, NUP98, SPAG9, HIVEP2, RALGAPB, MAPK6P3, TRPC4, PDP1, FEM1C, ERBIN, ZNF805, CPD, RBM27, MTX3, EDIL3, NXF2B, EXOC8, PALM2AKAP2, FBXO32, RNF169, SMCHD1,
TENT5A, ZBTB6, GNA13, SLC39A9, BTAF1, PIK3CA, CDK14, SEL1L, TTI1, TRIM37, BMS1P10, PLEKHA8, VENTXP3, CCNT1, PPP4R3C, RPRD1B, KCNK1, PANK3, UBTD2, MAP3K4, USP12, SOCS6, NUFIP2, GPC6, CTC-471F3.5,
HOXB9, F3, ZSWIM6, ZFP28, MFAP3, PWWP2A, ELL2, ZNF146, RNF175, WDR36, SLK, REST, RP11-156P1.2, STT3B, DIS3, AL109923.1, XIAP, CHD1, BTBD1, UBA2, MORC4, NRIP1, POLR3D, ACSL4, ARHGAP5,
NFYAP1, EIF2A, BAGE2, SNX18P10, NCOA3, TRIO, NIPA1, XPO1, ZNF217, FTH1P15, GLI3, LPIN2, RIF1, ZBTB21, ITPRID2, RIMBP3C, ANKRD50, ENTPD7, ICE1, ADAM17, MYSM1, CUL4B, RP11-75A9.3, BACH1, ZNF644,
ITCH, GABRR1, ANKRD17, ARCN1, UBE4A, CEP57, LIN7C, FOXJ3, PPTC7, LA16C-60H5.7, GBE1, ATP11B, JAK1, UBE3A, FRYL, IL24, NBPF19, SP4, RPS20P15, ADGRL4, MAGEB2, MIB1, PPP1R12A, SEC24D, TMEM65,
CSAG2, USP32, PJA2, AREL1, ZCCHC2, CLTC, ANO3, ZNF460, ZNF473, VEZF1, HIF1A, CELF1, RPS6KA3, HNRNPA1P49, AC008522.1, MAGEA3, HNRNPA1P68, NR1D2, LYST, POLR2M, PIK3R4, LIN54, ADAM20P3, DNTTIP2, MAML2,
KDELR2, SOS2, FERMT2, PRORP, RPS6KC1, TOR1B, ZNF697, COX6A1P2, MMGT1, ZNF281, FHIP2A, RYK, GOLGA4, FHIP1A, COL12A1, CTAG2, PHLDA1, DHX8, TMED5, CRYZP1, NEDD4, CLDND1, ZBTB26, MAP3K7, MTPN,
WFDC13, LTN1, ZNF730, USP37, FAM241A, MKX, COPB1, RP11-601H16.1, QSER1, ADAM10, AGFG1, NAA11, PRKD3, SCYL2, RP11-544O24.2, RASSF8, TNC, MON2, SMG1, SYS1, SPTY2D1, SKIL, HNRNPA1P29, KLF7, DOK5,
PSEN1, PICALM, PPP1R15B, RPL41P2, FNDC3A, BLOC1S6, TRIM33, EMC1, CHD8, ZFC3H1, COL5A2, IL13RA1, ARB2BP, LEMD3, NCKAP1, HECA, SPCS3, RYBP, RBBP4, DESI2, SENP1, DIPK2A, RP11-529H22.1, PEAK1, ZMYM1,
SIX4, NXF2, CTNNB1, SPIRE1, ETF1, URB1, SMURF1, ZC3H12C, ZNF148, CXCL8, FAM199X, LHFPL2, EEF2, ZBTB11, PAICSP1, CTDSPL2, ANKRD27, YES1, FMR1, TYRO3P, TXLNA, OMG, JADE3, OGT, PSMD10P1,
ZFP91, TRAPPC10, PTPRK, G3BP2, KMT2A, SLC39A14, RBM15, MAP3K9, AC007000.10, LNPEP, TFPI2, USP9X, SURF4, HAPLN1, OR8F1P, TMED7, TASOR2, ELF2, RELL1, OTUD3, GPBP1L1, ZNF75BP, FOXD1, RCOR1, RP11-680G24.4
